# congenital disorder of glycosylation Ip

Organism: Xenopus tropicalis
Source: Alliance of Genome Resources disease annotations
Evidence codes: IEA electronic annotation

A congenital disorder of glycosylation I that is characterized by facial dysmorphism (microcephaly, high forehead, low posterior hairline, strabismus), hypotonia, failure to thrive, intractable seizures, developmental delay, persistent vomiting and gastric bleeding and has material basis in homozygous or compound heterozygous mutation in the ALG11 gene on chromosome 13q14.

Associated genes (1):
- alg11 (ALG11, alpha-1,2-mannosyltransferase): implicated via orthology, IEA based on ALG11 (Hsa)

Identifier: DOID:0080567
Synonyms: ALG11-congenital disorder of glycosylation; CDG1P; congenital disorder of glycosylation 1p; congenital disorder of glycosylation, type 1P; congenital disorder of glycosylation, type Ip
Parent terms: is a congenital disorder of glycosylation type I; is a autosomal recessive disease
